Organism: Homo sapiens
Source: Gene Ontology annotations
Aspect: molecular function
Evidence codes: IBA biological aspect of ancestor; IDA direct assay; IEA electronic annotation

Genes annotated directly (2):
- METTL15 (methyltransferase 15, mitochondrial 12S rRNA N4-cytidine): enables, IDA PMID:31665743; IDA PMID:32371392; IBA; IEA
- METTL15P1 (methyltransferase like 15 pseudogene 1): enables, IBA

GO term: rRNA (cytosine-N4-)-methyltransferase activity
Catalysis of the reaction: a cytidine in rRNA + S-adenosyl-L-methionine = an N(4)-methylcytidine in rRNA + H+ + S-adenosyl-L-homocysteine.
Identifier: GO:0071424
Parent terms: is a N-methyltransferase activity; is a rRNA (cytosine) methyltransferase activity
